# 506-26-3 CTD 00007216

Organism: Homo sapiens
Source: Enrichr library DSigDB
Set type: genes related to a drug: targets, kinase assay hits, perturbation signatures and literature links
Resource: http://tanlab.ucdenver.edu/DSigDB/DSigDBv1.0/

Genes (50):
- MAPK3 (mitogen-activated protein kinase 3)
- POLK (DNA polymerase kappa)
- IL2 (interleukin 2)
- ST13 (ST13 Hsp70 interacting protein)
- OCLN (occludin)
- CASP3 (caspase 3)
- MT1G (metallothionein 1G)
- CFTR (CF transmembrane conductance regulator)
- APOH (apolipoprotein H)
- VDR (vitamin D receptor)
- HEXB (hexosaminidase subunit beta)
- TFF3 (trefoil factor 3)
- PCNA (proliferating cell nuclear antigen)
- TXN (thioredoxin)
- TXNRD1 (thioredoxin reductase 1)
- CDK1 (cyclin dependent kinase 1)
- JUNB (JunB proto-oncogene, AP-1 transcription factor subunit)
- SLC3A2 (solute carrier family 3 member 2)
- PTGR1 (prostaglandin reductase 1)
- CLTA (clathrin light chain A)
- FTH1 (ferritin heavy chain 1)
- CASP6 (caspase 6)
- H2AC6 (H2A clustered histone 6)
- GRK5 (G protein-coupled receptor kinase 5)
- AR (androgen receptor)
- GCLC (glutamate-cysteine ligase catalytic subunit)
- CCNA2 (cyclin A2)
- HMOX1 (heme oxygenase 1)
- AKR1C1 (aldo-keto reductase family 1 member C1)
- MYC (MYC proto-oncogene, bHLH transcription factor)
- CCNE1 (cyclin E1)
- MT1L (metallothionein 1L (pseudogene))
- PLA2G7 (phospholipase A2 group VII)
- PTGS2 (prostaglandin-endoperoxide synthase 2)
- SKP2 (S-phase kinase associated protein 2)
- TNF (tumor necrosis factor)
- KAT2A (lysine acetyltransferase 2A)
- PDLIM1 (PDZ and LIM domain 1)
- KYNU (kynureninase)
- POLI (DNA polymerase iota)
- AKR1C4 (aldo-keto reductase family 1 member C4)
- MMP11 (matrix metallopeptidase 11)
- POLH (DNA polymerase eta)
- CLDN5 (claudin 5)
- ASAH1 (N-acylsphingosine amidohydrolase 1)
- S100P (S100 calcium binding protein P)
- PPARG (peroxisome proliferator activated receptor gamma)
- TJP1 (tight junction protein 1)
- PLIN2 (perilipin 2)
- PPARA (peroxisome proliferator activated receptor alpha)
